# intestinal stem cell

Organism: Drosophila melanogaster
Source: Alliance of Genome Resources curated wild-type expression

Wedge shaped diploid cell found in scattered clusters in the midgut epithelium. The broad end of the wedge lies on the basement membrane and contains the nucleus. The tapering apex of the cell extends up towards the lumen.

Genes expressed here (26):
- ttk (tramtrack): (adult stage, immunohistochemistry) PMID:29276156; (adult stage, immunohistochemistry) PMID:26293304
- Dref (DNA replication-related element factor): (adult stage, immunohistochemistry) PMID:20346429
- InR (Insulin-like receptor): (adult stage, in situ reporter) PMID:29212015
- spi (spitz): (adult stage, RNA in situ) PMID:21440535
- GATAe (GATAe): (adult stage, RNA in situ) PMID:26719127
- per (period): (adult stage, immunohistochemistry) PMID:23583176
- Tsp2A (Tetraspanin 2A): (adult stage, transcript expression) PMID:30650359
- lncRNA:CR46040 (long non-coding RNA:CR46040): (adult stage, transcript expression) PMID:36930573
- mew (multiple edematous wings): (adult stage, immunohistochemistry) PMID:23410794
- rl (rolled): (adult stage, immunohistochemistry) PMID:21440535
- bun (bunched): (adult stage, in situ reporter) PMID:33961791; (adult stage, in situ reporter) PMID:25367037; 1 more
- Egfr (Epidermal growth factor receptor): (adult stage, immunohistochemistry) PMID:21440535
- lin-28 (lin-28): (adult stage, in situ reporter) PMID:29212015
- mir-8 (mir-8 stem loop): (adult stage, in situ reporter) PMID:26690827
- ebd1 (earthbound 1): (adult stage, in situ reporter) PMID:28708826
- Pvf2 (PDGF- and VEGF-related factor 2): (adult stage, in situ reporter) PMID:18284659
- mys (myospheroid): (adult stage, immunohistochemistry) PMID:23410794
- Fmr1 (Fragile X messenger ribonucleoprotein 1): (adult stage, in situ reporter) PMID:29212015
- Delta (delta): (adult stage, immunohistochemistry) PMID:23535028; (adult stage, in situ reporter) PMID:20681020; 5 more
- wg (wingless): (adult stage, immunohistochemistry) PMID:18806781; (adult stage, immunohistochemistry) PMID:22873590
- PGRP-LB (Peptidoglycan recognition protein LB): (adult stage, in situ reporter) PMID:29398649
- upd1 (unpaired 1): (adult stage, in situ reporter) PMID:23038775
- Ret (Ret oncogene): (adult stage, immunohistochemistry) PMID:28899900
- p38b (p38b MAP kinase): (adult stage, in situ reporter) PMID:20346429; (adult stage, in situ reporter) PMID:20157545
- esg (escargot): (pupal stage P6, in situ reporter) PMID:19141677; (adult stage, in situ reporter) PMID:16340959; 6 more
- Krn (Keren): (adult stage, RNA in situ) PMID:21440535

Further genes annotated to more specific terms (9):
da, H, mira, msl-2, Pvr, Sox21a, Stat92E, Sxl, zfh2

Identifier: FBbt:00007039
Synonyms: ISC
Parent terms: is a somatic stem cell; part of adult midgut epithelium
Child terms with annotated genes: intestinal stem cell of posterior adult midgut epithelium (13)
